Kinase: EPHB1 (EPH receptor B1)
Organism: Homo sapiens
Source: KEA3, HIPPIE library
Content: binding partners from HIPPIE

Interacting proteins (30):
- ACP1 (acid phosphatase 1)
- CBL (Cbl proto-oncogene)
- DNMT3B (DNA methyltransferase 3 beta)
- EFNA1 (ephrin A1)
- EFNA5 (ephrin A5)
- EFNB1 (ephrin B1)
- EFNB2 (ephrin B2)
- EPHB1 (EPH receptor B1)
- EPHB6 (EPH receptor B6)
- FGR (FGR proto-oncogene, Src family tyrosine kinase)
- FYN (FYN proto-oncogene, Src family tyrosine kinase)
- GRB10 (growth factor receptor bound protein 10)
- GRB2 (growth factor receptor bound protein 2)
- GRB7 (growth factor receptor bound protein 7)
- HCK (HCK proto-oncogene, Src family tyrosine kinase)
- HSP90AA1 (heat shock protein 90 alpha family class A member 1)
- HSP90AB1 (heat shock protein 90 alpha family class B member 1)
- KLRG2 (killer cell lectin like receptor G2)
- MAP2K1 (mitogen-activated protein kinase kinase 1)
- NCK1 (NCK adaptor protein 1)
- NHERF1 (NHERF family PDZ scaffold protein 1)
- PDGFRB (platelet derived growth factor receptor beta)
- PIK3R1 (phosphoinositide-3-kinase regulatory subunit 1)
- PRKCG (protein kinase C gamma)
- PTEN (phosphatase and tensin homolog)
- PXN (paxillin)
- RASA1 (RAS p21 protein activator 1)
- RGS3 (regulator of G protein signaling 3)
- SRC (SRC proto-oncogene, non-receptor tyrosine kinase)
- TIAM1 (TIAM Rac1 associated GEF 1)
